Relations of Homo sapiens MOK in MSigDB transcription factor motif sets, through Pathway Commons

MOK has its expression controlled by NRF1; RFX1; YY1.